Organism: Homo sapiens
Source: TransmiR v3, ChIP-seq

Level 1: binding at a predicted promoter (1):
- hsa-mir-3133

Transcription factor: RBMX (RNA binding motif protein X-linked)
